Organism: Gallus gallus
Source: Gene Ontology annotations
Aspect: molecular function
Evidence codes: IEA electronic annotation

Genes annotated directly (1):
- VRK1 (VRK serine/threonine kinase 1): enables, IEA

Further genes annotated to more specific terms (4):
- ATM (ATM serine/threonine kinase)
- ATR (ATR serine/threonine kinase)
- BAZ1B (bromodomain adjacent to zinc finger domain 1B)
- PRKDC (protein kinase, DNA-activated, catalytic polypeptide)

GO term: histone H2AX kinase activity
Catalysis of the transfer of a phosphate group to a histone variant H2AX.
Identifier: GO:0141003
Parent terms: is a histone kinase activity
Child terms with annotated genes: histone H2AXS139 kinase activity (3); histone H2AXY142 kinase activity (1)
